Organism: Gallus gallus
Source: Gene Ontology annotations
Aspect: cellular component
Evidence codes: IBA biological aspect of ancestor; IDA direct assay; IEA electronic annotation; ISS sequence or structural similarity

Genes annotated directly (11):
- HIPK2 (homeodomain interacting protein kinase 2): colocalizes with, IBA; IEA
- HSF1 (heat shock transcription factor 1): located in, IEA; ISS
- KLHL20 (kelch like family member 20): is active in, IBA | located in, ISS
- MTOR (mechanistic target of rapamycin): colocalizes with, IEA | located in, IEA
- N4BP1 (NEDD4 binding protein 1): is active in, IBA | located in, IEA; ISS
- SMC5 (structural maintenance of chromosomes 5): located in, ISS
- SPIN1L (spindlin 1 like): located in, IDA PMID:11419793
- SUMO1 (small ubiquitin-like modifier 1): colocalizes with, IBA | located in, ISS; IEA
- SUMO2 (small ubiquitin-like modifier 2): located in, ISS
- SUMO3 (small ubiquitin-like modifier 3): located in, ISS; IEA
- TENM2 (teneurin transmembrane protein 2): located in, IDA PMID:12783990; IEA

Genes annotated directly: located in, IEA (44):
IKBKE, NBN, ZBTB32, UBE2I, RB1, TOP3A, ATR, SQSTM1, KAT6A, MRE11, SATB1, RNF4, SP3, RFWD3, RAD51, TOPORS, SMC6, RPA1, ATRX, RNF111, RPA2, RGS14, RNF6, LOC100858386, USP7,
PTEN, CIITA, HMBOX1, PPARGC1A, ZBED1, CDK9, PARK7, BASP1, WDFY3, TRIM8, CHFR, SIRT1, ZNF451, ZMYM2, PATL1, TOPBP1, NSMCE2, ARNTL, SIMC1

Genes annotated directly: is active in, IBA | located in, IEA (6):
- A0A8V0XAB0
- MORC4 (MORC family CW-type zinc finger 4)
- TDP2 (tyrosyl-DNA phosphodiesterase 2)
- HIPK3 (homeodomain interacting protein kinase 3)
- A0A8V0XVJ6
- CASP8AP2 (caspase 8 associated protein 2)

Genes annotated directly: colocalizes with, IEA (4):
BLM, CBX5, SENP2, TERT

GO term: PML body
A class of nuclear body; they react against SP100 auto-antibodies (PML, promyelocytic leukemia); cells typically contain 10-30 PML bodies per nucleus; alterations in the localization of PML bodies occurs after viral infection.
Identifier: GO:0016605
Synonyms: ND10; PML NB; PML nuclear body
Parent terms: is a nuclear body
